# Perivascular cell, Breast, Breast Cancer

Organism: Homo sapiens
Source: CellMarker 2.0
Tissue: Breast
Condition: Breast Cancer

Marker genes (10):
- ACTA2 (actin alpha 2, smooth muscle): experiment (PMID 33906694)
- CAV1 (caveolin 1): experiment (PMID 33906694)
- ITGB1 (integrin subunit beta 1): experiment (PMID 33906694)
- MCAM (melanoma cell adhesion molecule): experiment (PMID 33906694)
- MYH11 (myosin heavy chain 11): experiment (PMID 33906694)
- PDGFRB (platelet derived growth factor receptor beta): experiment (PMID 33906694)
- RGS5 (regulator of G protein signaling 5): experiment (PMID 33906694)
- S100A4 (S100 calcium binding protein A4): experiment (PMID 33906694)
- TAGLN (transgelin): experiment (PMID 33906694)
- THY1 (Thy-1 cell surface antigen): experiment (PMID 33906694)

Papers: Comprehensive description of the current breast cancer microenvironment advancements via single-cell analysis. Journal of experimental & clinical cancer research : CR 2021 (PMID 33906694)
